Rap guanine nucleotide exchange factor 3 (RAPGEF3)
Therapeutic Target Database, clinical trial target

Gene: RAPGEF3
Synonyms: Exchange factor directly activated by cAMP 1; Exchange protein directly activated by cAMP 1; EPAC 1; Rap1 guanine-nucleotide-exchange factor directly activated by cAMP; cAMP-regulated guanine nucleotide exchange factor I; cAMP-GEFI
Function: Guanine nucleotide exchange factor (GEF) for RAP1A and RAP2A small GTPases that is activated by binding cAMP. Through simultaneous binding of PDE3B to RAPGEF3 and PIK3R6 is assembled in a signaling complex in which it activates the PI3K gamma complex and which is involved in angiogenesis. Plays a role in the modulation of the cAMP-induced dynamic control of endothelial barrier function through a pathway that is independent on Rho-mediated signaling. Required for the actin rearrangement at cell-cell junctions, such as stress fibers and junctional actin.

Drugs by highest clinical status
Phase 2: AM001
